Disease: Toxoplasmosis, Congenital
Species: Homo sapiens
Database: DisGeNET, all sources
UMLS: C0040560
Class: Disease or Syndrome

Score below 0.1, mostly text-mined (12):
COL2A1, TLR9, ABCA4, ALOX12, CD9, DHFR, HLA-DQA1, TLR4, NLRP1, IRAK4, ERAP1, TBATA
